GO term: retinal blood vessel morphogenesis
Species: Sus scrofa
Database: Gene Ontology annotations
Description: The process whose specific outcome is the progression of a blood vessel of the retina over time, from its formation to the mature structure.
Identifier: GO:0061304
Parent terms: is a blood vessel morphogenesis; is a retina vasculature morphogenesis in camera-type eye
Aspect: biological process
Evidence codes: IEA electronic annotation

Genes annotated directly: involved in, IEA (4):
COL4A1, CYP1B1, LRP5, ME3
